Set: Cowpox virus CPXV045 protein (gene: CPXV045 CDS)
Species: Homo sapiens
Database: Enrichr library Virus-Host PPI P-HIPSTer 2020
Set type: human proteins that interact, or are predicted to interact, with a virus or viral protein
Resource: http://phipster.org/

Genes (12):
AHCY ATM BRCA1 EP300 GRB2 MGLL PAICS PFAS PSMD4 SRC STAT1 STAT3
